glutathione-dependent sulfide quinone oxidoreductase activity
Mus musculus, Gene Ontology annotations

Catalysis of the reaction: a quinone + glutathione + H+ + hydrogen sulfide = a quinol + S-sulfanylglutathione.

Identifier: GO:0106436
Parent terms: is a oxidoreductase activity, acting on a sulfur group of donors, quinone or similar compound as acceptor
Aspect: molecular function
Evidence codes: IEA electronic annotation; ISO sequence orthology

Genes annotated directly (1):
- Sqor (sulfide quinone oxidoreductase): enables, IEA; ISO
